Organism: Homo sapiens
Source: Enrichr library Virus-Host PPI P-HIPSTer 2020
Set type: human proteins that interact, or are predicted to interact, with a virus or viral protein
Resource: http://phipster.org/

Genes (26):
FN1 BRCA1 PCBP2 MSN TRIM28 EGFR SUMO1 SMAD3 UBC SQSTM1 HNRNPK PCBP1 ARHGEF4 SRC SUMO2 VARS1 ITGA4 STAT3 EZR STAT1 DPPA5 GRB2 TARS1 RAD23B UBD
ELAVL1

Gene list: Human papillomavirus 135 transforming protein (gene: E7)
